Organism: Homo sapiens
Source: Harmonizome dataset GO Molecular Function Annotations 2025
Set type: molecular function
Association: gene-molecular function associations from curated gene annotations
Measurement: association by literature curation

Genes (9):
- CDKN1B (cyclin dependent kinase inhibitor 1B)
- BTRC (beta-transducin repeat containing E3 ubiquitin protein ligase)
- FZR1 (fizzy and cell division cycle 20 related 1)
- PDZD2 (PDZ domain containing 2)
- CDC20 (cell division cycle 20)
- CDC20B (cell division cycle 20B)
- PTEN (phosphatase and tensin homolog)
- ENTREP1 (endosomal transmembrane epsin interactor 1)
- PEX12 (peroxisomal biogenesis factor 12)

Gene list: ubiquitin ligase activator activity
Link: http://amigo.geneontology.org/amigo/term/GO:1990757
